Disease: Diamond-Blackfan anemia 5
Species: Homo sapiens
Database: GenCC gene-disease validity submissions
Identifier: MONDO:0012925

Genes (1):
- RPL35A (ribosomal protein L35a): strong (autosomal dominant, Labcorp Genetics (formerly Invitae)) PMID:18535205 PMID:25946618; strong (autosomal dominant, PanelApp Australia) PMID:18535205 PMID:32241839
